Relations of Homo sapiens SNX6 in curated interaction databases, through Pathway Commons

SNX6 interacts with ACVR2B (BioGRID/HPRD) [PMID 11279102]; ACVRL1 (BioGRID/HPRD) [PMID 11279102]; ANKFY1 (BioGRID) [PMID 34079125, 35831314]; ANP32E (BioGRID) [PMID 22863883]; APEH (BioGRID) [PMID 22863883]; APP (IntAct) [PMID 32814053]; ARF6 (BioGRID) [PMID 34079125]; ATG12 (BioGRID) [PMID 34079125]; ATG4A (BioGRID) [PMID 33961781]; ATG7 (BioGRID) [PMID 22863883]; ATG9A (BioGRID) [PMID 34369648]; ATM (BioGRID) [PMID 33961781]; ATP1A1 (IntAct) [PMID 16730713]; ATP6V1C1 (BioGRID) [PMID 22863883]; BACE1 (IntAct) [PMID 20354142]; BAG3 (BioGRID) [PMID 35831314]; BAP1 (BioGRID) [PMID 35446349]; BET1 (IntAct/BioGRID) [PMID 29568061]; BIRC6 (BioGRID) [PMID 33961781]; BMP6 (BioGRID) [PMID 33961781]; BMPR1B (BioGRID/HPRD) [PMID 11279102]; BRCA1 (BioGRID) [PMID 22990118]; BRCA2 (BioGRID) [PMID 33961781]; BRMS1 (BioGRID) [PMID 20830743]; C11orf52 (BioGRID) [PMID 34079125].
SNX6 interacts with CABCOCO1 (BioGRID) [PMID 33961781]; CALM1 (BioGRID) [PMID 15840729]; CALM2 (BioGRID) [PMID 15840729]; CALM3 (BioGRID) [PMID 15840729]; CAMKMT (IntAct/BioGRID) [PMID 26186194, 28514442, 33961781]; CASTOR3P (IntAct/BioGRID) [PMID 26186194, 28514442, 33961781]; CAT (IntAct/BioGRID) [PMID 29568061]; CCDC102B (IntAct/BioGRID) [PMID 28514442]; CCDC6 (BioGRID) [PMID 35384245]; CCNL2 (BioGRID) [PMID 26186194]; CHCHD1 (BioGRID) [PMID 32877691]; COIL (IntAct/BioGRID/HPRD) [PMID 16713569]; CSNK2A2 (IntAct/BioGRID) [PMID 21988832]; CUL3 (BioGRID) [PMID 34510437]; CXADR (BioGRID) [PMID 34079125]; DCTN1 (IntAct/DIP/BioGRID) [PMID 23524952, 35831314]; DEFB136 (BioGRID) [PMID 33961781]; DIRAS3 (BioGRID) [PMID 34079125]; DISC1 (IntAct/BioGRID) [PMID 17043677, 31413325, 33961781]; DNAJB2 (BioGRID) [PMID 33957083]; DNAJB6 (BioGRID) [PMID 33957083]; DNAJC5 (BioGRID) [PMID 33957083]; DNAJC5B (BioGRID) [PMID 33957083]; DNM3 (IntAct/BioGRID) [PMID 26186194, 28514442, 33961781]; DVL2 (BioGRID) [PMID 24981860].
SNX6 interacts with DYNLT2B (IntAct/BioGRID) [PMID 28514442, 33961781]; EBAG9 (BioGRID) [PMID 34079125]; EGFR (BioGRID/HPRD) [PMID 11279102]; ELAVL1 (BioGRID) [PMID 19322201]; ELOVL5 (BioGRID) [PMID 34079125]; EPB42 (IntAct/BioGRID) [PMID 28514442, 33961781]; EPHA5 (IntAct/BioGRID) [PMID 35384245]; ERGIC1 (BioGRID) [PMID 34079125]; ESR1 (BioGRID) [PMID 20348541]; EYA2 (BioGRID) [PMID 28675297]; EZR (IntAct/BioGRID) [PMID 29568061]; FAM221A (IntAct/BioGRID) [PMID 26186194, 28514442, 33961781]; FAM43A (BioGRID) [PMID 26186194]; FGB (IntAct/BioGRID) [PMID 28514442, 33961781]; FGFR1 (IntAct/BioGRID) [PMID 35384245]; FLOT1 (BioGRID) [PMID 34079125]; FLT4 (IntAct/BioGRID) [PMID 35384245]; FMR1 (IntAct) [PMID 31413325]; FURIN (BioGRID) [PMID 34709727]; G3BP1 (IntAct) [PMID 34901782]; GIT1 (BioGRID) [PMID 18523162]; GJA1 (BioGRID) [PMID 34079125]; GOLM1 (IntAct) [PMID 27569582]; GORASP1 (BioGRID) [PMID 34079125]; GTF2A1 (BioGRID) [PMID 22863883].
SNX6 interacts with GTF2I (BioGRID) [PMID 35831314]; H3-3A (BioGRID) [PMID 22863883]; H3-3B (BioGRID) [PMID 22863883]; HAUS5 (BioGRID) [PMID 33961781]; HAVCR1 (BioGRID) [PMID 29742433]; HCLS1 (BioGRID) [PMID 33961781]; HENMT1 (IntAct/BioGRID) [PMID 28514442, 33961781]; HERC1 (BioGRID) [PMID 33961781]; HERC2 (BioGRID) [PMID 25476789]; HLA-A (IntAct) [PMID 34591642]; HRAS (BioGRID) [PMID 30442766]; HSD17B11 (BioGRID) [PMID 34079125]; HSD3B7 (BioGRID) [PMID 34079125]; HSPA8 (BioGRID) [PMID 32687490]; IFI16 (BioGRID) [PMID 25693804]; IGF1R (IntAct/BioGRID) [PMID 35384245]; IGF2R (BioGRID) [PMID 35696571]; IGFBPL1 (BioGRID) [PMID 33961781]; IGH (BioGRID) [PMID 33961781]; IMPDH2 (BioGRID) [PMID 26344197]; INPP5K (BioGRID) [PMID 33961781]; INSR (BioGRID/HPRD) [PMID 11279102]; ITSN1 (IntAct) [PMID 35914814]; JUN (IntAct) [PMID 25609649]; KCNJ2 (IntAct) [PMID 32541000].
SNX6 interacts with KLHL1 (BioGRID) [PMID 33961781]; KRAS (BioGRID) [PMID 30442766]; LAMP1 (IntAct/BioGRID) [PMID 29568061, 34079125]; LAMP2 (BioGRID) [PMID 34079125]; LAMP3 (BioGRID) [PMID 34079125]; LAMTOR1 (BioGRID) [PMID 34079125]; LCK (BioGRID) [PMID 34079125]; LEPR (BioGRID/HPRD) [PMID 11279102]; LRRC61 (BioGRID) [PMID 33957083]; LRRK2 (IntAct) [PMID 31046837]; MAPT (IntAct) [PMID 26269332]; MARCKS (BioGRID) [PMID 34079125]; MTCL1 (BioGRID) [PMID 33961781]; MTM1 (BioGRID) [PMID 27432908]; NAA10 (BioGRID) [PMID 35831314]; NBR1 (BioGRID) [PMID 33545068]; NDC80 (BioGRID) [PMID 34079125]; NDEL1 (IntAct/BioGRID) [PMID 17043677, 31413325]; NIBAN2 (BioGRID) [PMID 22863883]; NPAS1 (BioGRID) [PMID 33961781]; NRAS (BioGRID) [PMID 30442766]; NRBP1 (BioGRID) [PMID 33961781]; NRP1 (BioGRID) [PMID 35696571]; NRP2 (BioGRID) [PMID 35696571]; NTMT1 (BioGRID) [PMID 35831314].
SNX6 interacts with NTNG1 (BioGRID) [PMID 33961781]; NTRK3 (IntAct/BioGRID) [PMID 35384245]; NUMA1 (BioGRID) [PMID 35831314]; OCLN (BioGRID) [PMID 34079125]; OGT (BioGRID) [PMID 32994395]; OPTN (IntAct/BioGRID) [PMID 23414517]; OTUB1 (BioGRID) [PMID 35831314]; PAEP (BioGRID) [PMID 33961781]; PAWR (BioGRID) [PMID 22863883]; PCID2 (BioGRID) [PMID 26344197]; PCM1 (BioGRID) [PMID 35384245]; PDE4DIP (BioGRID) [PMID 33961781]; PDGFRA (BioGRID/HPRD) [PMID 11279102]; PEX3 (BioGRID) [PMID 34079125]; PFN1 (BioGRID) [PMID 34079125]; PHB2 (BioGRID) [PMID 34079125]; PHLPP1 (BioGRID) [PMID 22939629]; PIM1 (BioGRID/HPRD) [PMID 11279102, 11591366]; PLEKHA4 (BioGRID) [PMID 31091453]; PLEKHG7 (BioGRID) [PMID 33961781]; POTEB3 (IntAct/BioGRID) [PMID 28514442]; PRKACA (BioGRID) [PMID 33957083]; PRKN (BioGRID) [PMID 35256949, 35509820]; PRPH (BioGRID) [PMID 34079125]; PRUNE2 (BioGRID) [PMID 33961781].
SNX6 interacts with PTPRR (IntAct/BioGRID) [PMID 27880917]; RAB11A (BioGRID) [PMID 34079125, 37232246]; RAB25 (BioGRID) [PMID 37232246]; RAB35 (BioGRID) [PMID 34079125]; RAB4A (BioGRID) [PMID 34079125, 37232246]; RAB5A (BioGRID) [PMID 34079125]; RAB5C (BioGRID) [PMID 34079125]; RAB7A (BioGRID) [PMID 35831314]; RAB9A (IntAct/BioGRID) [PMID 29568061, 34079125]; RBM4B (BioGRID) [PMID 35831314]; RET (IntAct/BioGRID) [PMID 35384245]; RHOB (BioGRID) [PMID 34079125]; RHOJ (BioGRID) [PMID 31871319]; RTF1 (BioGRID) [PMID 22863883]; SEPTIN10 (BioGRID) [PMID 34079125]; SHMT1 (BioGRID) [PMID 22863883]; SHMT2 (BioGRID) [PMID 22863883]; SLC12A3 (BioGRID) [PMID 33961781]; SNRNP27 (IntAct/BioGRID) [PMID 28514442, 33961781]; SNX1 (IntAct/DIP/BioGRID/HPRD) [PMID 11279102, 21988832, 22939629, 23524952, 26118995, 26344197 and 5 more]; SNX2 (IntAct/BioGRID/HPRD) [PMID 11279102, 21988832, 22863883, 22939629, 26344197, 32296183 and 3 more]; SNX27 (BioGRID) [PMID 34315543, 35831314]; SNX3 (BioGRID) [PMID 35831314]; SNX32 (IntAct/BioGRID) [PMID 28514442, 33961781]; SNX4 (BioGRID/HPRD) [PMID 11279102].
SNX6 interacts with SNX5 (BioGRID) [PMID 35831314]; SNX7 (IntAct) [PMID 23085988]; SPATA2 (BioGRID) [PMID 33961781]; SPG11 (BioGRID) [PMID 33961781]; STAC2 (BioGRID) [PMID 33961781]; STAT1 (BioGRID) [PMID 22863883]; STIP1 (BioGRID) [PMID 35831314]; STX6 (BioGRID) [PMID 34079125]; STX7 (BioGRID) [PMID 34079125]; SWSAP1 (IntAct) [PMID 31665741]; TAF1 (BIND) [PMID 12808131]; TBC1D5 (BioGRID) [PMID 35831314]; TEAD4 (IntAct/BioGRID) [PMID 26186194, 28514442]; TEX11 (IntAct/BioGRID) [PMID 32296183]; TEX28 (BioGRID) [PMID 33961781]; TEX28P1 (BioGRID) [PMID 33961781]; TEX28P2 (BioGRID) [PMID 33961781]; TFRC (BioGRID) [PMID 34709727]; TGFBR1 (BioGRID/HPRD) [PMID 11279102]; TGFBR2 (BioGRID/HPRD) [PMID 11279102]; TGOLN2 (IntAct/BioGRID) [PMID 29568061]; TIPARP (BioGRID) [PMID 35439318]; TMPRSS12 (BioGRID) [PMID 33961781]; TNIK (IntAct/BioGRID) [PMID 17043677, 31413325]; TOLLIP (BioGRID) [PMID 33545068].
SNX6 interacts with TPT1 (HPRD) [PMID 16730713]; TRAF3IP1 (IntAct) [PMID 17043677, 31413325]; TREML2 (IntAct/BioGRID) [PMID 26186194, 28514442, 33961781]; TRIM67 (BioGRID) [PMID 36215168]; TSN (BioGRID) [PMID 22863883]; TSNAX (BioGRID) [PMID 22863883]; TSPYL1 (IntAct/BioGRID) [PMID 24981860, 28514442, 33961781]; TUBA4A (BioGRID) [PMID 33961781]; UBA6 (BioGRID) [PMID 35831314]; USP46 (IntAct/BioGRID) [PMID 26186194, 28514442, 33961781]; USP47 (IntAct/BioGRID) [PMID 28514442, 33961781]; VAPB (IntAct/BioGRID) [PMID 26186194, 28514442, 33961781]; VPS26A (BioGRID) [PMID 35831314]; VPS29 (BioGRID) [PMID 22863883, 35831314]; VPS33A (BioGRID) [PMID 29778605]; VPS35 (BioGRID) [PMID 22863883, 35831314]; WIF1 (BioGRID) [PMID 33961781]; ZBTB3 (BioGRID) [PMID 33961781]; ZDHHC18 (BioGRID) [PMID 30658672]; ZDHHC23 (BioGRID) [PMID 30658672]; ZFPL1 (BioGRID) [PMID 34079125]; ZMYND8 (BioGRID) [PMID 24981860]; ZNF687 (BioGRID) [PMID 24981860]; ZRANB1 (BioGRID) [PMID 35944360].
SNX6 is in a complex with SNX1 (CORUM) [PMID 17148574].